PATU8988T_PANCREAS
Homo sapiens, Harmonizome dataset CCLE Cell Line Proteomics

Pancreatic Adenocarcinoma cell line (Cancer Cell Line Encyclopedia)

Link: https://depmap.org/portal/cell_line/PATU8988T_PANCREAS
Set type: cell line
Association: gene-cell line associations by differential expression of genes across cell lines
Measurement: protein expression by mass spectrometry

Genes (324):
UBAC1, SLC33A1, SIRT6, MKNK1, INTS10, CALU, ITGB1BP1, WWC1, MBL2, RNF17, APEX2, TMEM38B, ZNF507, TRAPPC2, TIMM17A, ANKK1, WDSUB1, NOVA2, FUNDC2, WDR59, BMP2K, ETFRF1, CHTF8, TMT1B, NDRG2,
TBC1D10B, MAPRE2, TP53BP2, RPA2, UCHL1, SCN11A, PRELID3B, SEMA3C, ADAM17, PPP2R1A, CDK8, CHCHD6, CHMP2A, KIAA1217, ASCC3, H1-1, SIPA1, MICOS10, TSEN2, UXS1, SACK1B, GTF2E1, CHTF18, PRKCZ, TOP2A,
TLE3, EPHX4, RXRB, APOM, NOC4L, TLN2, BLOC1S2, TP53I11, ATPAF1, CCN3, BCL2L2, MCM2, CCDC9B, HLA-A, VASN, NUP42, AK2, UBAP2L, NID1, ZFTRAF1, RBFA, LOXL4, GIGYF1, IGSF8, SDCBP,
BRMS1, ING5, NPLOC4, SUCLG2, AP4M1, CRIP1, NDUFC2, SNW1, PEAK1, CKMT2, BRAP, ZNF618, ZNF800, FREM2, TOR2A, ZCCHC3, PPP1R13L, SLX4, TAB2, PPM1A, R3HDM4, GFM2, PUF60, TTC5, TRMT10C,
DDX6, TIMP3, GPSM2, GTPBP6, ASXL3, UBN1, TSNAX, ARB2A, COTL1, NR2C1, TYW5, SNRNP70, PDE8A, SMPDL3B, KRT1, SIPA1L1, ACTR5, KDM6A, SNX13, UBR4, COPS3, MOGS, POLDIP2, HAUS1, E2F4,
STAM2, AAAS, AMOTL2, HNRNPD, IMMT, MNT, TOP3B, LARP1B, INO80E, GFPT2, GTPBP3, BEND5, CENPH, METTL14, TAP2, XPO6, TEX2, UQCC1, TGFB2, RNH1, IFIH1, CLIP1, RBM25, SNAPC2, FGF2,
CXADR, ACSL3, SERBP1, LRATD2, MYDGF, PGRMC1, RPS27A, DDX20, SATB2, CD2AP, SURF4, STX2, JADE3, SUPT16H, IDH2, YJU2, GOSR2, TAB1, TOM1, TMT1A, RRM1, TRNAU1AP, CNPY3, DDX46, TMCC1,
HAGHL, CACNA1A, TPM1, NDUFA13, TLE1, HLA-C, TMEM127, NOTCH2, PPM1G, SLC35F2, LMNB1, GPX4, TPBG, AMMECR1, SAFB, NUDT12, CAB39, SCO1, SMARCE1, FKBP4, WDR41, AASDHPPT, FSAF1, DSN1, ARNT,
MTERF4, RAB20, UBXN2A, THBS2, RNF123, DUSP23, PPIP5K2, VPS28, FRMD8, YWHAZ, CDCA7, RBM10, EEF1G, POLL, C6orf132, IFITM3, STXBP4, S100A2, MAN1B1, HGD, EIF2B4, DDX12P, ACAT1, C1orf198, PNMA2,
SARM1, USP9X, RMDN2, NAB1, MAP4K5, HEATR6, GGT7, PIGH, GRWD1, UBTD2, RMI2, MIS12, PON2, NECTIN2, MED12, ATG4B, GEN1, BTBD1, POLR2A, GPATCH2, DMD, GPBP1L1, SSH1, CGNL1, ZFR,
TONSL, RABEPK, DTX3, SEPTIN9, HGFAC, BLM, POLR2I, STK26, ANKHD1, GAS6, TMEM167B, NIT2, CSE1L, PRDX1, SPIN1, RCE1, NOL8, ACO1, UBA52, PPL, DDOST, UBA5, TSLIG2, GSTO1, ADO,
RIC8B, GNPNAT1, RUVBL2, PLPBP, SUMF2, WIPF1, ETFA, TRIM56, NPC1, VAMP2, CZIB, EFNB1, PANK3, SH3GL1, SCFD2, GPRIN1, MYO10, MAFF, AQR, PLD1, NUP133, RPS2, TSPYL5, NCOA2, EHBP1,
NT5C, EIF5B, EPHA2, BCL9, ADAR, ATP6V1B2, CALD1, CRIPT, NSMCE4A, DBNL, ARHGAP17, MPDU1, ZHX2, UBASH3A, NEK9, TXNDC5, NUS1P3, GNG2, TUBGCP3, HNRNPK, AMZ2, CNN3, VAMP8, PEX1
